microRNA set: UGUGGGC
Species: Rattus norvegicus
Database: miEAA, miRBase Seed family mature

microRNAs (1):
rno-miR-134-3p
